Organism: Homo sapiens
Source: Harmonizome dataset GO Molecular Function Annotations 2025
Set type: molecular function
Association: gene-molecular function associations from curated gene annotations
Measurement: association by literature curation

Genes (14):
CSK, EZR, GSK3A, GSK3B, KCNQ1, PJA2, PKIA, PRKAR1A, PRKAR1B, PRKAR2A, PRKAR2B, RYR2, SMOX, SOX9

Set: protein kinase A catalytic subunit binding
Interacting selectively and non-covalently with one or both of the catalytic subunits of protein kinase A. (Gene Ontology, GO_0034236)
Link: http://amigo.geneontology.org/amigo/term/GO:0034236
